# FOXP4-AS1

Organism: Homo sapiens
Source: Enrichr library lncHUB lncRNA Co-Expression
Set type: genes whose expression correlates most with the named gene across public RNA-seq samples
Resource: https://amp.pharm.mssm.edu/lnchub/

Genes (100):
- CDH17 (cadherin 17)
- RPS2 (ribosomal protein S2)
- YDJC (YdjC chitooligosaccharide deacetylase homolog)
- SRPK1 (SRSF protein kinase 1)
- HGH1 (HGH1 cochaperone)
- TFAP4 (transcription factor AP-4)
- MRPL48 (mitochondrial ribosomal protein L48)
- DGAT1 (diacylglycerol O-acyltransferase 1)
- RPS21 (ribosomal protein S21)
- CIMIP2C (ciliary microtubule inner protein 2C)
- RPL21 (ribosomal protein L21)
- CDCA7 (cell division cycle associated 7)
- RPS15 (ribosomal protein S15)
- RPL39 (ribosomal protein L39)
- RPIA (ribose 5-phosphate isomerase A)
- GTF3A (general transcription factor IIIA)
- TMEM238 (transmembrane protein 238)
- ADAT3 (adenosine deaminase tRNA specific 3)
- EPHB2 (EPH receptor B2)
- EFNA2 (ephrin A2)
- PPDPF (pancreatic progenitor cell differentiation and proliferation factor)
- VIL1 (villin 1)
- RPS10-NUDT3 (RPS10-NUDT3 readthrough)
- YAE1 (YAE1 maturation factor of ABCE1)
- MACROD1 (mono-ADP ribosylhydrolase 1)
- POLR1C (RNA polymerase I and III subunit C)
- EPCAM (epithelial cell adhesion molecule)
- COX5A (cytochrome c oxidase subunit 5A)
- BAIAP2L2 (BAR/IMD domain containing adaptor protein 2 like 2)
- RPL36A (ribosomal protein L36a)
- ENTPD6 (ectonucleoside triphosphate diphosphohydrolase 6)
- GFUS (GDP-L-fucose synthase)
- GMDS (GDP-mannose 4,6-dehydratase)
- RBIS (ribosomal biogenesis factor)
- PDSS1 (decaprenyl diphosphate synthase subunit 1)
- FBXL6 (F-box and leucine rich repeat protein 6)
- GPR35 (G protein-coupled receptor 35)
- SKA3 (spindle and kinetochore associated complex subunit 3)
- LSM7 (LSM7 homolog, U6 small nuclear RNA and mRNA degradation associated)
- CAPN10 (calpain 10)
- MNX1 (motor neuron and pancreas homeobox 1)
- TPRN (taperin)
- RPP21 (ribonuclease P subunit p21)
- CDX1 (caudal type homeobox 1)
- C9orf152 (chromosome 9 open reading frame 152)
- MRPS18A (mitochondrial ribosomal protein S18A)
- LHFPL5 (LHFPL tetraspan subfamily member 5)
- AHCY (adenosylhomocysteinase)
- DNPH1 (2'-deoxynucleoside 5'-phosphate N-hydrolase 1)
- RPL18 (ribosomal protein L18)
- FOXP4 (forkhead box P4)
- ANO9 (anoctamin 9)
- CDC42EP5 (CDC42 effector protein 5)
- RPL29 (ribosomal protein L29)
- ZNF511 (zinc finger protein 511)
- TRABD2A (TraB domain containing 2A)
- ZFPM1 (zinc finger protein, FOG family member 1)
- CTU1 (cytosolic thiouridylase subunit 1)
- ZNF670-ZNF695 (ZNF670-ZNF695 readthrough (NMD candidate))
- BCL2L14 (BCL2 like 14)
- RPS7 (ribosomal protein S7)
- SLC26A6 (solute carrier family 26 member 6)
- ACTL10 (actin like 10)
- MCMDC2 (minichromosome maintenance domain containing 2)
- COMTD1 (catechol-O-methyltransferase domain containing 1)
- CDX2 (caudal type homeobox 2)
- RPL12 (ribosomal protein L12)
- PRELID1 (PRELI domain containing 1)
- PPIA (peptidylprolyl isomerase A)
- RPS27A (ribosomal protein S27a)
- MRPL57 (mitochondrial ribosomal protein L57)
- IFRD2 (interferon related developmental regulator 2)
- PROSER1 (proline and serine rich 1)
- MISP (mitotic spindle positioning)
- EPS8L3 (EPS8 signaling adaptor L3)
- RNF43 (ring finger protein 43)
- SLC52A2 (solute carrier family 52 member 2)
- KRTAP5-1 (keratin associated protein 5-1)
- ASCL2 (achaete-scute family bHLH transcription factor 2)
- RPL13 (ribosomal protein L13)
- NEK3 (NIMA related kinase 3)
- RPL35 (ribosomal protein L35)
- UTP14A (UTP14A small subunit processome component)
- COX19 (cytochrome c oxidase assembly factor COX19)
- C2CD4D (C2 calcium dependent domain containing 4D)
- TIMCC (TIM double twin CX3C motif chaperone)
- SAPCD2 (suppressor APC domain containing 2)
- ADAP1 (ArfGAP with dual PH domains 1)
- E2F5 (E2F transcription factor 5)
- RPS10 (ribosomal protein S10)
- RPL23A (ribosomal protein L23a)
- RP9 (RP9 pre-mRNA splicing factor)
- EIF2S2 (eukaryotic translation initiation factor 2 subunit beta)
- SLC39A4 (solute carrier family 39 member 4)
- KRTCAP3 (keratinocyte associated protein 3)
- HPDL (4-hydroxyphenylpyruvate dioxygenase like)
- PTGES2 (prostaglandin E synthase 2)
- R3HDML (R3H domain containing like)
- BOLA2-SMG1P6 (BOLA2-SMG1P6 readthrough)
- SPIRE2 (spire type actin nucleation factor 2)
